Factor: tll (tailless)
Species: Drosophila melanogaster
Database: GTRD 18.06
Method: at least one ChIP-seq meta-cluster of the factor in the promoter, -1000 to +100 bp from the transcription start site

Bound genes (7):
Bgb, FBgn0058178, Gprk2, Mettl2, Nost, PNPase, Ptx1
